microRNA set: IQCK
Species: Homo sapiens
Database: miEAA, miRTarBase mature

microRNAs (1):
hsa-miR-124-3p
